# Glucagon

Organism: Homo sapiens
Source: Enrichr library IDG Drug Targets 2022
Set type: protein targets of a drug or compound
Resource: https://drugcentral.org/

Genes (9):
GLP1R, ADCY6, ADCY1, ADCY4, ADCY8, ADCY2, ADCY5, ADCY3, GCGR
